# FOXC1 (forkhead box C1)

Organism: Homo sapiens
Source: ChEA3, Enrichr query co-occurrence library
Content: the 300 genes that most often appear with the factor in gene lists submitted for enrichment analysis

Co-occurring genes (299):
CYP1B1, EGR1, FOS, BHLHE40, SOX9, CCN2, THBS1, KLF4, ID3, TIMP3, CCND1, SGK1, NCOA3, IGFBP5, CCN1, IGFBP3, MYC, NR2F2, ADM, DDR2, PXDN, DLEC1, TGFBI, AURKB, PHLDA1,
JUN, COL1A1, DDIT4, GJA1, CXCL12, FN1, GATD3, ANXA1, TINAGL1, ID2, SERPINB8, ATF3, ID1, VIM, EFNB2, WNT5A, CDKN1A, DUSP6, MGP, EPAS1, IGFBP4, CXCL10, VCAN, GADD45B, TXNIP,
ADAMTS1, CEBPB, LRIG1, SNAI2, SOX4, HOOK2, DUSP12, IER3, CEBPD, RUNX1, OSER1, SERPINE2, JAG1, MAFB, PRSS23, EMP1, IRX3, MEIS2, CDH11, ID4, GAS1, BGN, ETS1, CAV1, KLF6,
FZD7, RGS2, EFEMP1, TNC, TGFB2, ERRFI1, FOXC2, COL3A1, EDN1, GDF15, SFRP1, COL1A2, MLF2, NR2F1, CD44, FST, LOX, COL4A1, ACTA2, ACKR3, GATA3, IGFBP7, CXCR4, NDRG1, CNTN1,
DCN, MECOM, BTG2, COL5A1, SIX1, RND3, NR4A2, BMP4, DUSP5, PTGS2, PDGFRA, TWIST1, RHOB, TAGLN, TM4SF1, MAF, SPARC, FHL2, SLIT2, TGFBR3, SLC7A5, CXXC1, IRS2, BAMBI, JUNB,
PCDHB16, PLPP3, NFIB, HTRA1, COL4A2, SERPINE1, AHNAK, TNS3, CFH, AKAP12, FOXQ1, ENC1, FZD9, NRP1, ZFP36L1, FOSL2, TPM1, MSX1, TGFBR2, EGR2, PXMP2, CAVIN1, ZFP36, KLF2, ZFP36L2,
SULF2, DUSP4, SEMA3C, MEIS1, STC2, TBX3, VEGFA, BMP2, SMAD7, LEF1, FOXD1, LPAR1, CCND2, CITED2, COL5A2, EBF1, KLF5, IGFBP2, NFIA, MT2A, PTP4A3, THBS2, TBX2, FOSB, IFITM3,
PLK2, MYLK, DHRS3, MMP2, SMAD6, FZD2, EPHA4, PLAT, BCL6, TGM2, ZFHX3, DPYSL2, CSTB, FLRT2, COL12A1, HSPB1, GADD45A, ITM2C, SLC2A1, SULF1, NPRL3, ALDH1A3, SOCS3, LOXL2, LGALS1,
PRNP, FGFR1, EGR3, PMEPA1, DPYSL3, PMAIP1, SDC4, COLEC12, MYL9, FGFR2, TENT5A, CCL2, PALLD, PRRX1, KCTD12, FBN1, PPARG, POSTN, OLFML3, SERPINF1, FOXA1, LTBP1, SLC38A1, SPRY1, CGNL1,
CDH2, EPHA2, ARID5B, EGFR, TCF7L2, IGF2, CSRP2, NFIX, SMAD3, IRS1, EFNA5, TIMP1, LAMC1, HEY1, CALD1, RAB31, THBD, GATA2, PCDH7, GATA6, TFAP2A, ANXA3, LGALS3, GSN, HHAT,
DSP, CELSR1, COL18A1, MYOF, SMIM29, PRDM1, NFKBIA, ALCAM, S100A6, MRC2, PDGFRB, KLF9, ANXA2, MRTFA, BCAR3, EDNRA, LGALS3BP, TFPI, HSPB8, MEF2C, EFNA1, GPRC5A, ATP1B1, FSTL1, MN1,
OSMR, CLU, NFIL3, EFNA2, MARCKS, COL6A2, NIBAN1, FAT1, TRIB2, DAB2, NR4A1, ETS2, CDK6, DKK3, EBF3, MAFF, LONP1, CA2, NUAK1, FBN2, ALDH1A2, GEM, MAP1B, HOXA5
